Disease: Colon diverticulum anatomic structure
Species: Homo sapiens
Database: DisGeNET, all sources
UMLS: C0012811
Class: Anatomical Abnormality

Score 0.1 to 0.3 (16):
ELN AKT1 GTF2I LIMK1 MLH1 MSH2 PIK3CA PKD1 PTEN RET RFC2 CLIP2 BAZ1B GTF2IRD1 TBL2 UBR1

Score below 0.1, mostly text-mined (1):
SERPINA1
